Organism: Pseudomonas aeruginosa PAO1
Source: Gene Ontology annotations
Aspect: biological process
Evidence codes: IEA electronic annotation

Genes annotated directly (1):
- PA5021 (sodium/hydrogen antiporter): involved in, IEA

Further genes annotated to more specific terms (1):
- PA5022 (potassium efflux protein KefA)

GO term: cell volume homeostasis
Any process involved in maintaining the steady state of a cell's volume. The cell's volume refers to the three-dimensional space occupied by a cell.
Identifier: GO:0006884
Synonyms: regulation of cell volume
Parent terms: is a regulation of cell size; is a cellular homeostasis
Child terms with annotated genes: intracellular water homeostasis (1)
